# platelet-type bleeding disorder 25

Organism: Rattus norvegicus
Source: Rat Genome Database disease ontology annotations
Evidence codes: ISO sequence orthology

A blood platelet disease characterized by increased susceptibility to bleeding episodes due to decreased or dysfunctional platelets and that has material basis in heterozygous mutation in the TPM4 gene on chromosome 19p13.12-p13.11.

Genes annotated directly (1):
- Tpm4 (tropomyosin 4): ISO from OMIM; ISO from ClinVar PMID:25741868

Identifier: DOID:0061331
Synonyms: BDPLT25
Parent terms: is a autosomal dominant disease; is a blood platelet disease
